Organism: Candida dubliniensis CD36
Source: Gene Ontology annotations
Aspect: cellular component
Evidence codes: IEA electronic annotation

Genes annotated directly: part of, IEA (7):
CD36_10080 CD36_12170 CD36_12320 CUP5 STV1 VMA11 VPH1

GO term: proton-transporting V-type ATPase, V0 domain
A protein complex that forms part of a proton-transporting V-type ATPase and mediates proton transport across a membrane. The V0 complex consists of at least four different subunits (a,c,d and e); six or more c subunits form a proton-binding rotor ring.
Identifier: GO:0033179
Parent terms: is a proton-transporting two-sector ATPase complex, proton-transporting domain; part of proton-transporting V-type ATPase complex
Child terms with annotated genes: vacuolar proton-transporting V-type ATPase, V0 domain (1)
